Organism: Mus musculus
Source: SMPDB, Enrichment Map gene sets
Note: members projected from human orthologs

Genes (28):
- Cyp2j6 (cytochrome P450, family 2, subfamily j, polypeptide 6)
- Alox8 (arachidonate 8-lipoxygenase)
- Lta4h (leukotriene A4 hydrolase)
- Ephx2 (epoxide hydrolase 2, cytoplasmic)
- Cyp2b10 (cytochrome P450, family 2, subfamily b, polypeptide 10)
- Cyp2c65 (cytochrome P450, family 2, subfamily c, polypeptide 65)
- Ltc4s (leukotriene C4 synthase)
- Tbxas1 (thromboxane A synthase 1, platelet)
- Ptgs2 (prostaglandin-endoperoxide synthase 2)
- Ptgds (prostaglandin D2 synthase (brain))
- Alox5 (arachidonate 5-lipoxygenase)
- Cyp2e1 (cytochrome P450, family 2, subfamily e, polypeptide 1)
- Ptgis (prostaglandin I2 (prostacyclin) synthase)
- Alox12 (arachidonate 12-lipoxygenase)
- Cbr1 (carbonyl reductase 1)
- Alox15 (arachidonate 15-lipoxygenase)
- Cyp4f17 (cytochrome P450, family 4, subfamily f, polypeptide 17)
- Prxl2b (peroxiredoxin like 2B)
- Cyp4f15 (cytochrome P450, family 4, subfamily f, polypeptide 15)
- Cyp4a32 (cytochrome P450, family 4, subfamily a, polypeptide 32)
- Ptges (prostaglandin E synthase)
- Gpx1 (glutathione peroxidase 1)
- Ggt1 (gamma-glutamyltransferase 1)
- Alox12b (arachidonate 12-lipoxygenase, 12R type)
- Akr1c18 (aldo-keto reductase family 1, member C18)
- Ptgs1 (prostaglandin-endoperoxide synthase 1)
- Cyp4f18 (cytochrome P450, family 4, subfamily f, polypeptide 18)
- Cyp2u1 (cytochrome P450, family 2, subfamily u, polypeptide 1)

Pathway: Suprofen Action Pathway
Identifier: SMP0000101
